# Interleukin-6 family signaling

Organism: Homo sapiens
Source: miEAA, miRPathDB Reactome mature

microRNAs (15):
hsa-miR-124-3p, hsa-miR-125a-5p, hsa-miR-125b-5p, hsa-miR-203a-3p, hsa-miR-223-3p, hsa-miR-30c-5p, hsa-miR-331-5p, hsa-miR-346, hsa-miR-4473, hsa-miR-451a, hsa-miR-4678, hsa-miR-4720-3p, hsa-miR-4804-3p, hsa-miR-653-5p, hsa-miR-98-5p
